# hymenolepiasis

Organism: Drosophila melanogaster
Source: Alliance of Genome Resources disease annotations
Evidence codes: IEA electronic annotation

A parasitic helminthiasis infectious disease that involves infection of the bowel by Hymenolepis nana or Hymenolepis diminuta. The symptoms include diarrhea, gastrointestinal discomfort, itchy anus, poor appetite and weakness.

Associated genes (4):
- Tehao (tehao): marker via orthology, IEA based on Tlr2 (Rno), Tlr4 (Rno)
- Toll-9 (Toll-9): marker via orthology, IEA based on Tlr2 (Rno)
- Tl (Toll): marker via orthology, IEA based on Tlr2 (Rno), Tlr4 (Rno)
- Tollo (tollo): marker via orthology, IEA based on Tlr4 (Rno)

Identifier: DOID:10074
Synonyms: dwarf tapeworm infection; Hymenolepiases; Hymenolepis Infection; Hymenolepis Infections; hymenolepis infectious disease
Parent terms: is a parasitic helminthiasis infectious disease; is a Cestode Infections
